L-alanine catabolic process
Macaca mulatta, Gene Ontology annotations

The chemical reactions and pathways resulting in the breakdown of L-alanine.

Identifier: GO:0042853
Synonyms: L-alanine breakdown; L-alanine catabolism; L-alanine degradation
Parent terms: is a amino acid catabolic process; is a proteinogenic amino acid catabolic process
Aspect: biological process
Evidence codes: IBA biological aspect of ancestor; IEA electronic annotation

Genes annotated directly (4):
- GPT2 (glutamic--pyruvic transaminase 2): involved in, IEA
- AGXT2 (alanine--glyoxylate aminotransferase 2): involved in, IBA; IEA
- AGXT (alanine--glyoxylate aminotransferase): involved in, IEA
- GPT (glutamic--pyruvic transaminase): involved in, IEA
